positive regulation of endopeptidase activity
Homo sapiens, Harmonizome dataset GO Biological Process Annotations 2023

Any process that increases the frequency, rate or extent of endopeptidase activity, the endohydrolysis of peptide bonds within proteins. (Gene Ontology, GO_0010950)

Link: http://amigo.geneontology.org/amigo/term/GO_0010950
Set type: biological process
Association: gene-biological process associations from curated gene annotations
Measurement: association by literature curation

Genes (30):
TTBK1 EFNA3 STAT3 PSME3 MEFV SEMG1 AGER SERPINB3 EPHA4 FYN ROCK2 SEMG2 AIM2 CR1 PSME1 GRIN2B APH1A USP50 PSME2 PYCARD PRELID1 GRIN1 PICALM EFNA1 NCSTN
VSIR PSENEN MBL2 LYN APH1B
